Alpha6Beta4Integrin
Mus musculus, Institute of Bioinformatics, Enrichment Map gene sets

Note: members projected from human orthologs

Genes (63):
- Abl1 (Abl proto-oncogene 1, non-receptor tyrosine kinase)
- Akt1 (Akt serine/threonine kinase 1)
- Ar (androgen receptor)
- Bad (BCL2-associated agonist of cell death)
- Casp3 (caspase 3)
- Cd151 (CD151 antigen)
- Clca1 (chloride channel accessory 1)
- Col17a1 (collagen, type XVII, alpha 1)
- Dsp (desmoplakin)
- Egfr (epidermal growth factor receptor)
- Eif4e (eukaryotic translation initiation factor 4E)
- Eif4ebp1 (eukaryotic translation initiation factor 4E binding protein 1)
- Eif6 (eukaryotic translation initiation factor 6)
- Ephb2 (Eph receptor B2)
- Erbb2 (erb-b2 receptor tyrosine kinase 2)
- Erbin (Erbb2 interacting protein)
- Fyn (Fyn proto-oncogene, Src family tyrosine kinase)
- Grb2 (growth factor receptor bound protein 2)
- Irs1 (insulin receptor substrate 1)
- Irs2 (insulin receptor substrate 2)
- Itga6 (integrin alpha 6)
- Itgb4 (integrin beta 4)
- Lama2 (laminin, alpha 2)
- Lama3 (laminin, alpha 3)
- Lama5 (laminin, alpha 5)
- Lamb1 (laminin B1)
- Lamb2 (laminin, beta 2)
- Lamb3 (laminin, beta 3)
- Lamc1 (laminin, gamma 1)
- Lamc2 (laminin, gamma 2)
- Met (met proto-oncogene, receptor tyrosine kinase)
- Mst1r (macrophage stimulating 1 receptor (c-met-related tyrosine kinase))
- Mtor (mechanistic target of rapamycin kinase)
- Mylk3 (myosin light chain kinase 3)
- Ntn1 (netrin 1)
- Pak1 (p21 (RAC1) activated kinase 1)
- Pik3ca (phosphatidylinositol-4,5-bisphosphate 3-kinase catalytic subunit alpha)
- Pik3cb (phosphatidylinositol-4,5-bisphosphate 3-kinase catalytic subunit beta)
- Pik3cd (phosphatidylinositol-4,5-bisphosphate 3-kinase catalytic subunit delta)
- Pik3cg (phosphatidylinositol-4,5-bisphosphate 3-kinase catalytic subunit gamma)
- Pik3r1 (phosphoinositide-3-kinase regulatory subunit 1)
- Pik3r2 (phosphoinositide-3-kinase regulatory subunit 2)
- Plec (plectin)
- Prkca (protein kinase C, alpha)
- Prkcd (protein kinase C, delta)
- Ptk2 (PTK2 protein tyrosine kinase 2)
- Ptpn11 (protein tyrosine phosphatase, non-receptor type 11)
- Rac1 (Rac family small GTPase 1)
- Rhoa (ras homolog family member A)
- Rpsa (ribosomal protein SA)
- Rtkn (rhotekin)
- Sfn (stratifin)
- Shc1 (src homology 2 domain-containing transforming protein C1)
- Smad2 (SMAD family member 2)
- Smad3 (SMAD family member 3)
- Src (src proto-oncogene, non-receptor tyrosine kinase)
- Trp73 (transformation related protein 73)
- Vim (vimentin)
- Yes1 (YES proto-oncogene 1, Src family tyrosine kinase)
- Ywhab (tyrosine 3-monooxygenase/tryptophan 5-monooxygenase activation protein, beta polypeptide)
- Ywhae (tyrosine 3-monooxygenase/tryptophan 5-monooxygenase activation protein, epsilon polypeptide)
- Ywhah (tyrosine 3-monooxygenase/tryptophan 5-monooxygenase activation protein, eta polypeptide)
- Ywhaz (tyrosine 3-monooxygenase/tryptophan 5-monooxygenase activation protein, zeta polypeptide)
